# NADPH regeneration

Organism: Schizosaccharomyces pombe
Source: Gene Ontology annotations
Aspect: biological process
Evidence codes: IC inferred by curator

A metabolic process that replenishes the cellular or compartmental pool of NADPH by transfer of reducing equivalents from a donor substrate to NADP+, independent of the route or compartment involved.

Genes annotated directly (1):
- idp1 (isocitrate dehydrogenase Idp1): involved in, IC

Further genes annotated to more specific terms (11):
rbk1, tkt1, pgl1, SPOM_SPAC3C7.13C, gcd1, tal1, zwf1, idn1, rki1, gnd1, rpe1

Identifier: GO:0006740
Synonyms: NADP (reduced) regeneration; NADPH replenishment; reduced NADP regeneration; reduced nicotinamide adenine dinucleotide phosphate regeneration
Parent terms: is a generation of precursor metabolites and energy; is a NADP+ metabolic process
Child terms with annotated genes: pentose-phosphate shunt (11); pentose-phosphate shunt, oxidative branch (6)
